Organism: Homo sapiens
Source: Harmonizome dataset GeneSigDB Published Gene Signatures
Set type: PubMedID
Association: gene-PubMedID associations by PubMedID of publication reporting gene signature
Measurement: association by data aggregation

Genes (99):
ACTB, ACTG1, ADSL, AHCY, AHR, ALDOA, APOD, ARPC2, ARPC3, ATF1, ATIC, BRF1, BTF3, CASP5, CCR8, CCT3, CD37, CD53, CD79A, CD79B, CD81, CD9, CDA, CKS2, CXCR4,
CYBB, DDX21, DTNB, DTX1, DUT, E2F5, EEF2, EVI2B, FBL, FOS, FTL, GAS7, GLUL, GOT2, GRHPR, GRSF1, HDAC1, HDGF, HSPD1, ICAM2, IDH2, IL2RB, IMPDH2, INSIG1, KPNA2,
LAPTM5, LDHA, LTB, LYN, MAP3K5, MTHFD1, MTHFD2, MXI1, MYC, NCF1, NKG7, NME1, NME2, OAZ1, OGDH, PDCD6, PDGFRB, PGAM1, PGK1, PIM1, POR, PRDM1, PTPRA, PTPRC, RABIF,
RALB, RAN, RBM6, RGS2, SET, SLC25A5, SLC25A6, SLC2A1, SLC2A5, SRP14, SSR4, STAT6, TCL1A, TK1, TM4SF1, TPI1, TTK, TUBB, UCHL3, UROS, VIM, WAS, XBP1, ZNF41

Gene set: 12077300-SuppTable2
Study: PMID:12077300
Link: http://genesigdb.org/genesigdb/signaturedetail.jsp?signatureId=12077300-SuppTable2
